Gene set: N-methyltransferase activity (GO:0008170)
Species: Caenorhabditis elegans
Database: WormEnrichr library GO Molecular Function 2018
Set type: genes annotated to a Gene Ontology molecular function

Genes (9):
- anmt-1 (Nicotinamide N-methyltransferase)
- anmt-2 (Nicotinamide N-methyltransferase)
- anmt-3 (Nicotinamide N-methyltransferase-like)
- E02H1.1 (putative dimethyladenosine transferase)
- pmt-1 (Phosphoethanolamine N-methyltransferase 1)
- pmt-2 (Phosphoethanolamine N-methyltransferase 2)
- tag-72 (mRNA cap guanine-N(7) methyltransferase)
- tfbm-1 (Dimethyladenosine transferase 1, mitochondrial)
- trm-1 (tRNA (guanine(26)-N(2))-dimethyltransferase)
